# DNA negative supercoiling activity

Organism: Pseudomonas aeruginosa PAO1
Source: Gene Ontology annotations
Aspect: molecular function
Evidence codes: IEA electronic annotation

Catalytic introduction of negative supercoils into a DNA molecule or region thereof. In bacteria, negative supercoils are only introduced by DNA gyrase, a type II topoisomerase, but not all DNA gyrases are capable of introducing supercoils. In bacteria, the level of supercoiling varies widely between species and has been characterized properly in only a handful of organisms. The best characterized enzyme, from E.coli, is exceptionally proficient at supercoiling and this ability is not representative of all bacteria.

Genes annotated directly (1):
- gyrA (DNA gyrase subunit A): enables, IEA

Identifier: GO:0034335
Parent terms: is a DNA topoisomerase type II (double strand cut, ATP-hydrolyzing) activity
